Disease: primary ciliary dyskinesia 54
Species: Homo sapiens
Database: Rat Genome Database disease ontology annotations
Description: A primary ciliary dyskinesia characterized by a mild respiratory phenotype including rhinitis, sinusitis, asthma, and bronchiectasis that has material basis in compound heterozygous mutation in the CFAP54 gene on chromosome 12q23. Some abnormalities of spermatozoa have been reported, but their effect on male fertility is unclear.
Identifier: DOID:0070767
Synonyms: CILD54
Parent terms: is a autosomal recessive disease; is a primary ciliary dyskinesia
Evidence codes: IAGP association of genotype and phenotype

Genes annotated directly (1):
- CFAP54 (cilia and flagella associated protein 54): IAGP from ClinVar; IAGP from OMIM; IAGP from ClinVar PMID:25741868
